GO term: nephron tubule epithelial cell differentiation
Species: Bos taurus
Database: Gene Ontology annotations
Description: The process in which relatively unspecialized cells acquire specialized structural and/or functional features that characterize the cells of the nephron tubule as it progresses from its formation to the mature state.
Identifier: GO:0072160
Parent terms: is a epithelial cell differentiation involved in kidney development; part of nephron tubule development
Aspect: biological process
Evidence codes: ISS sequence or structural similarity

Genes annotated directly (2):
- MEF2C (myocyte enhancer factor 2C): involved in, ISS
- MTSS1 (MTSS I-BAR domain containing 1): involved in, ISS
